microRNA set: PLCXD2
Species: Homo sapiens
Database: miEAA, miRTarBase mature

microRNAs (15):
hsa-miR-1-3p, hsa-miR-939-3p, hsa-miR-6852-5p, hsa-miR-6861-5p, hsa-miR-193a-5p, hsa-miR-6783-3p, hsa-miR-205-5p, hsa-miR-7157-5p, hsa-miR-4291, hsa-miR-6742-3p, hsa-miR-1343-3p, hsa-miR-503-3p, hsa-miR-4310, hsa-miR-92a-3p, hsa-miR-16-5p
